# PD226825

Organism: Homo sapiens
Source: Probes & Drugs

Targets (7):
- MEN1 (menin 1): biochemical pActivity 4.9
- KMT2A (lysine methyltransferase 2A): biochemical pActivity 4.9
- TGR: biochemical pActivity 5.55
- LMNA (lamin A/C): biochemical pActivity 7.55
- PTPN11 (protein tyrosine phosphatase non-receptor type 11): biochemical pActivity 6.1
- MAPT (microtubule associated protein tau): biochemical pActivity 5.75
- GAA (alpha glucosidase): biochemical pActivity 4.45
